Plasmodium falciparum FCR-3/Gambia: curated Gene Ontology annotations
Source: UniProt-GOA
Evidence codes: EXP inferred from experiment; ISS sequence or structural similarity

deoxyribonucleotide biosynthetic process (biological process, GO:0009263)
- RNR1 (Ribonucleoside-diphosphate reductase large subunit): involved in, ISS

cell surface (cellular component, GO:0009986)
- ENO (Enolase): located in, ISS
- GBP130 (Glycophorin-binding protein 130): located in, EXP PMID:6206188

cytoplasm (cellular component, GO:0005737)
- ENO: located in, ISS

extracellular region (cellular component, GO:0005576)
- SERA5 (Serine-repeat antigen protein 5): located in, ISS
- GBP130: located in, EXP PMID:3553939
- MSP9 (Merozoite surface protein 9): located in, ISS

host cell cytoplasm (cellular component, GO:0030430)
- GBP130: located in, EXP PMID:3553939

nucleus (cellular component, GO:0005634)
- ENO: located in, ISS

plasma membrane (cellular component, GO:0005886)
- ENO: located in, ISS
- SERA5: located in, ISS
- MSP2 (Merozoite surface protein 2): located in, EXP PMID:11104799
- MSP9: located in, ISS

symbiont-containing vacuole (cellular component, GO:0020003)
- SERA5: located in, ISS

vacuole (cellular component, GO:0005773)
- ENO: located in, ISS

phosphopyruvate hydratase activity (molecular function, GO:0004634)
- ENO: enables, ISS

ribonucleoside-diphosphate reductase activity, thioredoxin disulfide as acceptor (molecular function, GO:0004748)
- RNR1: enables, ISS
